# GPCRs, Class A Rhodopsin-like Mus musculus WP189

Organism: Mus musculus
Source: Enrichr library WikiPathways 2016
Set type: genes taking part in a curated pathway
Resource: http://www.wikipathways.org/index.php/Download_Pathways

Genes (171):
Ccr9, Ackr2, Ackr3, Adora2a, Adora2b, Adora3, Adra1a, Adra1b, Adra1d, Adra2a, Adra2b, Adra2c, Adrb1, Adrb2, Adrb3, Agtr1a, Agtr2, Aplnr, Avp, Avpr1a, Avpr1b, Avpr2, Bdkrb1, Bdkrb2, Brs3, C3ar1,
C5ar1, Cckar, Cckbr, Ccr1, Ccr2, Ccr3, Ccr5, Ccr6, Ccr8, Ccrl2, Chrm1, Chrm2, Chrm3, Chrm4, Cmklr1, Ccr4, Cnr1, Cnr2, Cx3cr1, Cxcr2, Cxcr3, Cxcr4, Cxcr5, Cysltr1, Hrh2,
Drd3, Drd4, Rho, Ednrb, F2r, F2rl1, F2rl2, F2rl3, Fpr1, Fpr2, Fshr, Gabbr1, Galr1, Galr2, Galr3, Gcat, Gper1, Gpr12, Gpr19, Gpr27, Gpr3, Gpr33, Gpr34, Gpr35, Gpr37,
Gpr37l1, Gpr45, Gpr50, Gpr63, Gpr65, Gpr83, Gpr87, Grpr, Hcar2, Hrh1, Htr1a, Htr1b, Htr1d, Htr1f, Htr2a, Htr2b, Htr2c, Htr4, Htr5a, Htr6, Htr7, Lhcgr, Ltb4r1, Mas1, Mc1r,
Mc2r, Mc3r, Mc4r, Mc5r, Mtnr1a, Nmbr, Nmur1, Npy1r, Npy2r, Npy5r, Ntsr1, Ntsr2, Opn1mw, Opn1sw, Opn3, Opn4, Oprd1, Oprk1, Oprl1, Oprm1, Or10a2, Or10a4, Or10a5, Or10j5, Or11h4,
Or13j1, Or2ag1, Or2ag2, Or2c1, Or2d2, Or2d3, OR2S2, OR5P3, Or6a2, OR7A17, Or8a1, Or8b12, Or8b4, Or8b8, Or8d1, Or8d2, Oxt, Oxtr, P2ry1, P2ry12, P2ry13, P2ry14, P2ry2, P2ry4, P2ry6,
Ptafr, Ptgdr, Ptgdr2, Ptger1, Ptger2, Ptger3, Ptger4, Ptgfr, Ptgir, Rgr, Rrh, Sstr1, Sstr2, Sstr3, Sstr4, Sstr5, Sucnr1, Tbxa2r, Trhr, Tshr
